chemical compound accumulation: increased (ribitol)
Saccharomyces cerevisiae S288C, Saccharomyces Genome Database phenotype annotations

Parent terms: is a chemical compound accumulation: increased

Genes whose perturbation gives this phenotype (1):
- YDR109C (putative phosphotransferase): null, classical genetics, >2-fold increase in ribitol, a ribulose precursor, relative to wt PMID:27909055
